# abnormal lymph node secondary follicle morphology

Organism: Mus musculus (genes given as human orthologs)
Source: Harmonizome dataset MPO Gene-Phenotype Associations
Set type: phenotype
Association: gene-phenotype associations from phenotyping studies of knockout mice
Measurement: association by various assays depending on phenotype

any structural anomaly of a lymph node primary follicle that has undergone antigenic challenge and is characterized by a ring of concentrically packed B lymphocytes surrounding a germinal center, which contains proliferating B cells, and a mantle area that contains nondividing B cells and some helper T cells with macrophages and follicular dendritic cells interspersed (Mammalian Phenotype Ontology, MP_0002346)

Genes (22):
- BCL6 (BCL6 transcription repressor)
- BHLHE40 (basic helix-loop-helix family member e40)
- BTK (Bruton tyrosine kinase)
- CCR7 (C-C motif chemokine receptor 7)
- CD37 (CD37 molecule)
- CD40 (CD40 molecule)
- CD40LG (CD40 ligand)
- CDKN2B (cyclin dependent kinase inhibitor 2B)
- CEBPB (CCAAT enhancer binding protein beta)
- CXCL13 (C-X-C motif chemokine ligand 13)
- HR (HR lysine demethylase and nuclear receptor corepressor)
- IRF4 (interferon regulatory factor 4)
- KLHL6 (kelch like family member 6)
- LAT (linker for activation of T cells)
- NFKB2 (nuclear factor kappa B subunit 2)
- POU2AF1 (POU class 2 homeobox associating factor 1)
- PRKCD (protein kinase C delta)
- RC3H1 (ring finger and CCCH-type domains 1)
- RRAS2 (RAS related 2)
- TNF (tumor necrosis factor)
- TRAF2 (TNF receptor associated factor 2)
- UNC13D (unc-13 homolog D)

Link: http://www.informatics.jax.org/searches/Phat.cgi?id=MP:0002346
